Organism: Homo sapiens
Source: Harmonizome dataset GAD Gene-Disease Associations
Set type: disease
Association: gene-disease associations curated from genetic association studies
Measurement: genetic association by data aggregation from genome-wide association and other genetic association studies

Genes (22):
IL1RN IL1B DHFR TNFRSF1B NOD2 IL4 HLA-C ACE HLA-DRB1 TNF HLA-B IL10 MTHFR LTA LCE1C IRAK1 IL6 RFC1 CCR5 PPARG HLA-A MIR146A

Gene set: arthritis, psoriatic; psoriatic arthropathy
disease cluster belonging to disease group immune (Genetic Association Database)
